Organism: Rattus norvegicus
Source: Gene Ontology annotations
Aspect: biological process
Evidence codes: IEP expression pattern

Genes annotated directly (12):
- Scarb1 (scavenger receptor class B, member 1): involved in, IEP PMID:19878707
- Abca1 (ATP binding cassette subfamily A member 1): involved in, IEP PMID:19878707
- Ccl2 (C-C motif chemokine ligand 2): involved in, IEP PMID:19420110
- Nos1 (nitric oxide synthase 1): involved in, IEP PMID:17310378
- Mlxipl (MLX interacting protein-like): involved in, IEP PMID:19878707
- LOC134486712 (platelet glycoprotein 4-like): involved in, IEP PMID:19878707
- Scap (SREBF chaperone): involved in, IEP PMID:19878707
- Angpt1 (angiopoietin 1): involved in, IEP PMID:17557352
- Tp53 (tumor protein p53): involved in, IEP PMID:17516866
- Cd36 (CD36 molecule): involved in, IEP PMID:19878707
- Cd36l1 (CD36 molecule like 1): involved in, IEP PMID:19878707
- Fabp1 (fatty acid binding protein 1): involved in, IEP PMID:19878707

Further genes annotated to more specific terms (1):
- Sirt1 (sirtuin 1)

GO term: response to vitamin B3
Any process that results in a change in state or activity of a cell or an organism (in terms of movement, secretion, enzyme production, gene expression, etc.) as a result of a vitamin B3 stimulus.
Identifier: GO:0033552
Parent terms: is a response to vitamin
Child terms with annotated genes: cellular response to vitamin B3 (1)
